Organism: Homo sapiens
Source: Enrichr library Reactome 2022
Set type: genes taking part in a curated pathway
Resource: https://reactome.org/download-data

Genes (9):
RHOA, NGF, IRS1, IRS2, PIK3R2, PIK3CB, NTRK1, PIK3CA, PIK3R1

Set: PI3K/AKT Activation R-HSA-198203
